# spinocerebellar ataxia 31

Organism: Xenopus tropicalis
Source: Alliance of Genome Resources disease annotations
Evidence codes: IEA electronic annotation

An autosomal dominant cerebellar ataxia that is characterized by late-onset ataxia, dysarthria and horizontal nystagmus, has material basis in repeat expansion mutation in the BEAN1 gene.

Associated genes (2):
- bean1 (brain expressed associated with NEDD4 1): implicated via orthology, IEA based on BEAN1 (Hsa)
- tardbp (TAR DNA binding protein): implicated via orthology, IEA based on TARDBP (Hsa), TBPH (Dme)

Identifier: DOID:0050980
Synonyms: SCA31; spinocerebellar ataxia, 16q22-linked; spinocerebellar ataxia type 31
Parent terms: is a autosomal dominant cerebellar ataxia
